Organism: Gallus gallus
Source: Gene Ontology annotations
Aspect: biological process
Evidence codes: IEA electronic annotation

Genes annotated directly (1):
- PTPRC (protein tyrosine phosphatase, receptor type C): involved in, IEA

GO term: plasma membrane raft distribution
The process that establishes the spatial arrangement of membrane rafts within a plasma membrane.
Identifier: GO:0044855
Parent terms: is a membrane raft distribution; is a plasma membrane raft localization
